Organism: Mus musculus
Source: miEAA, GO Annotations indirect mature

microRNAs (8):
mmu-miR-455-3p, mmu-miR-194-5p, mmu-miR-1897-3p, mmu-miR-205-5p, mmu-miR-181a-5p, mmu-miR-3108-5p, mmu-miR-712-5p, mmu-miR-5128

microRNA set: regulation of NLRP3 inflammasome complex assembly (GO:1900225)
